# SSATX

Organism: Homo sapiens
Source: LncTarD

Positively regulated targets (1):
- HNF4A (hepatocyte nuclear factor 4 alpha): Melanoma, cell proliferation(-);colony formation(-);cell invasion(-);cell migration(-);WNT/beta-catenin signaling pathway(+); PMID 31352009
